Factor: Dr1 (down-regulator of transcription 1)
Species: Mus musculus
Database: ChIP-Atlas target genes
Method: ChIP-seq peaks within 5 kb of the transcription start site, averaged over public experiments; at most 1,000 genes are listed

Genes ranked by mean peak score (1000):
Rnaset2b, Rnaset2a, Bsg, Agps, Alas1, Slc35e3, Ext1, Fhl3, Csgalnact2, Sesn1, Cpm, Ypel1, Nhsl3, Rabggtb, Chpt1, Trp53inp1, Lap3, Tmem201, Rfx1, Kctd20, Ero1a, Depdc7, Dynll1, Azin2, Gnpnat1,
Slc25a30, Sqle, Dlgap4, Cdc73, Prelid3b, Chrna7, Itga6, Get4, Surf4, Stkld1, Grb2, Reck, Nxf1, Rnf220, Wdr41, Tmsb10, Aspscr1, Gins1, Dnmt3b, Spindoc, Gpcpd1, Colgalt1, Alpl, Mybl1, Irf8,
Btaf1, Ptprk, Faim, Slc18a1, Atp6v1b2, Fam117a, Tomm20, Prrc2a, Crlf3, Rrm2, Rasl11b, Rps10, Caprin2, Slc19a2, Rps20, Ppa1, Nudt4, Tbc1d16, Ccdc40, Pdlim7, Rps19, Sft2d2, Siral2, Dynll2, Trp53bp2,
Pdia3, Catsper2, Insig1, Rpl32, Dok4, Lrrc32, Cep295, Trim59, Lims1, Rwdd2a, Pgm3, Xbp1, Snx5, Mgme1, Rnf19b, Cspp1, Cops5, Fzr1, Gorasp2, Fth1, Rell1, Spg7, G3bp1, Slc7a5, Styx,
Errfi1, Adss, H3c13, H2bc18, Tuba1b, Taf4, Rpl14, Farp2, Nptx2, Sde2, Slc68a2, Cdr2, Zfp341, Katnbl1, Srd5a3, Pole4, Elovl2, Sorbs1, F2r, Simc1, Paip2b, Rps3a1, Wipi2, Odc1, Mmaa,
Dnaja1, Cln5, Ddhd2, Dtwd2, Rnf24, Mknk2, Psme4, D16Ertd472e, Edem1, Tut7, Ptp4a3, Rps6, Adpgk, Xpo4, Tent5c, Herc2, Ppp1r2, Cdkn1b, Scaper, Aatf, Pofut1, Plagl2, Pnpla8, Crtac1, Pithd1,
Ngfr, Ccdc88a, Dgcr8, Usp28, Higd1a, Slc16a10, Plod2, Ywhah, Ddx39b, Atp6v1g2, Nbeal1, Slc25a33, Golm2, Trim36, Jpt2, Ccnyl1, Immp2l, Zfp219, Tmem253, Prdm11, Cnnm4, Fam162a, Mix23, Ankrd37, Mgat4a,
Fam91a1, Mthfd2, Zfp568, Ppp1ccb, Ppp1cc, Gatad2a, Akap11, Nub1, Gan, Fam53a, Slc5a3, Mrps6, Sirt1, Mbtps1, Rps6ka2, Txnl4a, Mtch2, Naa12, Ptp4a1, Ddx59, Slc25a40, Dbf4, Gnai2, Rab3d, Rps17,
Ncoa5, Atp1b3, Mims2, Tnpo1, Tgfbr1, Tbl2, Birc2, Vdac3, Pgpep1, Secisbp2, Kctd12, Nudt9, Snx6, Pdk3, Efnb2, Pcif1, Phf10, Fbxo10, Zfp24, Numbl, Wnt9a, Hyou1, Prrc2b, Csrnp2, Klhl5,
Rbbp6, Tbc1d14, Ppif, Gnb4, P4hb, Cox5a, Zfp598, Synrg, Sptssa, Uba2, Slc11a2, Mtch1, Slc15a4, Cc2d1b, E2f1, Slc22a5, Flvcr1, Kbtbd2, Coro1c, St3gal3, Cdca4, Nsf, Ppfibp1, Pank2, Macrod2,
D030056L22Rik, Nsun6, B230219D22Rik, Arl5b, Arhgap17, Rps8, Txn1, Utp14b, Acsl3, Ndufv2, Osbpl8, Rcbtb1, Acot7, Cdkn2aip, Tfdp2, Sptan1, Resf1, Magi3, Tmem116, Hsp90aa1, Erp29, Cep43, Usp47, Myo1d, Tram2,
Prima1, Ube2d2a, Tsc22d1, Eloa, Zfp518b, Fech, Mapkapk5, Gars1, Dag1, Ncapg2, Lnpk, Hhex, Rassf5, Dhcr24, Naa25, Angptl6, Adk, Bambi, Scamp5, Gna11, Ern1, Brf1, Nfyb, Tbc1d1, Arc,
Zfp326, Map4, Zmym4, Cisd2, Slc16a1, Acer2, Tm2d2, Tbc1d10a, Rnft1, Adam9, Relt, Hlcs, Tfrc, Tigd2, Hpf1, Rab7, Ctnnb1, Topbp1, Lsm14b, Cd164, Frmd6, Bltp2, Ube2q2, Wwp1, Mia2,
Taf15, Mxd1, Mageb3, Ctdspl2, Ikbip, Apaf1, Dusp5, Haus4, Rb1cc1, Vhl, Ezr, Mapre1, Ptges3, Mylip, Wdr1, Timcc, Ccna2, Fam193a, Adipor1, Shroom3, Cmtr1, 1700066M21Rik, Mtarc2, Nckipsd, Msh6,
Kctd18, Tmem123, Vkorc1l1, Smoc1, Nuak1, Kcnk5, Zfp639, Vinac1, Ttl, Snx8, Slit2, Lamp1, Trafd1, Rap1a, Actr2, Mob1b, Phf20, Appbp2, Oaz2, Agpat2, Lama1, Golga5, Dnajc3, Tpst2, Rplp0,
E2f7, Srxn1, Id4, Ccnj, Iqch, Aagab, Rab24, Prelid1, Dot1l, Hbegf, Vamp3, Fus, Mrps24, Rpl31, Mmd, Tpt1, Lipt2, Wdhd1, Socs4, Gnb1l, Sec62, Mreg, Tmem106c, Eci1, Ppp2r5d,
Tmem150a, Uqcc5, Serpine2, Nt5dc2, Zbtb44, Slc16a3, Sfrp1, Reep6, Pcsk4, Axin1, Crtap, Evi5, Tex30, Srsf5, Pum1, Dennd6a, Kdm4c, Gxylt1, Ankle2, Snn, Rassf3, Fgf4, Prdm10, Unc5b, Herpud2,
Slain2, Akirin1, Rtf1, Denr, Drap1, AI837181, Rgs2, Rybp, Osgin2, Slc20a1, Taf1d, Bnip3l, Bkgd, Bri3, Smim15, Eif1b, Zfp451, Tex2, Pak2, Me2, Tdp2, Acot13, Nt5dc3, Notch1, Tcf15,
Snrpb, Lsm14a, Ldha, Clic4, Drg1, Tbc1d20, Map1lc3b, Trmt2a, Ranbp1, Rnf103, Prpsap2, Stx1a, Ptp4a2, Smarcad1, Marchf7, Iba57, Zfp637, H2az2, Ppard, Casc3, Utp4, Derpc, Chtf8, Ahnak2, Plk3,
Fasn, Ninl, Igfbp3, Sh3gl2, Nptn, Pgbd5, Rasgef1b, Ctnna1, Secisbp2l, Fermt2, Klf11, Pwwp3a, Pank3, Srsf6, Fbxl22, Inpp5a, Arf1, Prxl2c, Rad51ap2, Xpot, Ehd1, Ube2z, Nfrkb, Ythdf1, Cd2ap,
Yes1, Zswim7, Ttc19, Zfp512b, Mettl23, Lpin2, Endog, Tlcd3a, Mcfd2, Atxn7l3b, Pcmtd1, Srm, Tmem192, Mcu, Snta1, Diaph1, Ttc14, Nr4a2, Eif4h, Phlda3, Usp53, Bri3bp, Dst, Phospho1, Abcd3,
Usp48, Grcc10, Arl2bp, Rpl17, D3Ertd751e, BC031181, Pacsin2, Sav1, Ulk2, Mki67, Plec, Notch2, Cad, Gtf2a1, Rhbdf2, Arf4, Cdc34, Ppp2r3a, Paqr3, Atrn, Meaf6, Trappc2, Ofd1, Ppib, Otud7b,
Sfr1, Fhip1b, Cnga4, Pgm2l1, Ahcyl1, Fbxo21, Wiz, Clcc1, Ubxn2a, Ppp6r2, Napepld, Dip2a, Lysmd3, Itprid2, Pitpnb, Pabir1, Btbd9, Sun1, 5031439G07Rik, Sod1, Setx, Orc2, Opn3, Chml, Tamalin,
Capzb, Adarb1, Lama5, Bnip3, Rmi2, Gpsm2, A430005L14Rik, Tdg, Ifnar1, Abcb10, Metap1, H3f3a, Mlec, Vps8, Tgds, Rnf44, Gpr180, Lzts3, Dnaaf9, Prmt7, Zfp346, Uimc1, Spryd7, Glg1, Baiap2,
Rnf115, Polr3c, Trnau1ap, Icmt, Pdpr, Brd3, Pskh1, Fem1c, Dync1h1, Tbca, Relb, Cluh, Abcf1, Tmem170b, Trim3, Ccne1, Vma12, Ssh2, Poldip2, Mob4, Lin54, Zfp318, Ptms, Washc4, Anapc11,
Alyref, Setdb2, Gm45935, Cab39l, Zfp428, Hdlbp, Rap1gap, Grhl1, Agpat5, Tmem183a, Slc1a1, Fbxo31, Lrrc8a, Sh3pxd2b, Stk10, Fam187a, Eftud2, Dnaaf19, Smchd1, Tpst1, Rae1, Wdr5, Akap1, Snap29, Pi4ka,
Inf2, Arhgef11, Zyg11b, Aacs, Cyrib, Akap7, Yod1, Pfkfb2, Msh3, Dhfr, Plekhf2, Csnk1d, Fam174c, Cirbp, Tspan3, Tpk1, P4ha1, Ctnnbip1, Banp, Bcl9, Znfx1, Phax, Etnk1, Aldh7a1, Mkrn2,
Aff1, Kifc5b, Zpbp, Spmip7, Piezo1, Nrbf2, Rab11fip5, Arvcf, Malsu1, Ilkap, Bola3, Ppp3cb, Fut7, Abca2, Celf1, Epb41l2, Itpka, Pcbp2, Plekho2, Naa35, Pdk1, Zfand6, Lamc1, Pdlim5, Dop1b,
Oser1, H3c6, Tubb6, B4galt1, Gnpda1, Nap1l4, Tob1, Hspg2, Lmln, Lasp1, Fbxo30, Dennd1a, Slc30a9, Rfx2, Coq2, Hapstr1, Cct4, Pcbd2, Asph, Kdm4b, Rad54b, B3gnt2, Nav2, Mpzl1, Mob1a,
Wdcp, Dpy19l1, Phf7, Bap1, Tsn, Litaf, Eif4g1, Dact2, Chuk, Eed, Rbm4b, Prps1l3, Mipol1, Zmynd19, Gk5, Cep63, Anapc13, Uhmk1, Eif3j2, Eif3j1, Pkdcc, Snx27, Dock9, Zranb1, Smad1,
Pkmyt1, Tdp1, Efcab11, Xpo5, Tango2, Ptdss1, Polh, Mterf3, Tpmt, Mrpl45, Kdm1b, Ccdc74a, Taf9, Rad17, Nampt, Crot, Ak6, Pibf1, Dis3, Dmxl1, Chic2, Parp10, Grina, Raph1, Pafah1b2,
Per3, Mybl2, Ndfip1, E2f5, Nfkbiz, Gmcl1, Tnks2, Lsm6, Limk1, Ttyh3, Rab5if, Pi4k2b, Naa40, Twsg1, Rbm12, Cpne1, Chka, Ccdc112, Marcksl1, Ep400, Kifc1, Sesn3, Pet117, Kat14, Actn4,
Vps26a, Racgap1, Idh2, Rbm17, Afg3l2, Pkm, Parp6, Tulp4, Sec61a2, Fkbp4, Cnot6, Stimate, Lig3, Naa50, Atp6v1a, Tacc1, Gga1, Rfc1, Pcgf3, Dnajc11, Map2k2, Specc1l, Tmem86a, Elavl2, Vars1,
D17H6S56E-5, Cse1l, Nt5c2, Peds1, Plcg1, Pcbp3, Noxo1, Gfer, Etv5, Tmem8b, Fam221b, Coa8, Bag5, Bach1, Pik3r1, Ing5, Dtymk, Pdia4, Gm527, Zdhhc13, Etv3, Cbx7, Homer1, Wdr91, Thap1,
Slc25a1, Pcyt2, Nexn, Nedd1, Zfand5, Sltm, Oxsm, Ngly1, Zdhhc17, Ssbp4, Tex261, Dyrk3, Nktr, Gopc, Klf7, Zc3h15, Sdc4, Nsmce3, Nadk2, St3gal2, Pheta1, Gls, Tbk1, Map4k5, Atl1,
Marchf8, Rbl1, Coprs, Ube3c, Scoc, Sned1, Rffl, Letm1, Atp8a1, Arl4c, Crls1, Calm3, Dnajb1, Sugp2, Armc6, Tasor, Uhrf2, Glce, Ankrd28, Srsf4, Enc1, Wdsub1, Tnpo2, Habp4, Rock1,
Depdc5, Txndc11, Pbrm1, Klhl21, Lin9, Ldlrad3, Mzt1, Bora, Ankrd50, Siva1, Nup58, Naa16, Hook1, Polr2m, Znrf2, Stk17b, Hacd2, Zbtb35, Sumo3, Tmie, Dgat1, C1qbp, Als2cl, Tet3, Usf3,
Sike1, Taf4b, Svbp, Nkx3-1, Fmr1, Polr3e, Appl1, Zfp41, Mbd2, Cplane1, Zfand4, Tcta, Rhoa, Srpk2, Ets1, Upf1, Slc25a16, Scarb1, Stmn1, Cyth2, Spint1, Haus1, Atp5f1a, Cnnm3, Uri1,
Fdx1, Rcn2, Pigv, Eif4e2, Rogdi, Slc4a11, Sfrp2, Tbc1d10b, Mylpf, Mrgbp, Heatr5a, Fn1, Ccnf, Mtmr7, Larp1b, Cbfa2t2, Wdr48, Dnajb9, Cyc1, Ago3, Slc25a10, L2hgdh, Dmac2l, Nipsnap2, Pals1,
Sp2, Mrpl2, Klc4, Cul7, Ube2d1, Rab11fip3, Add1, Strn, Sec31a, Sdk1, Rab33b, Chmp5, Bag1, Zdbf2, Rab11fip2, Nadk, Il17d, Ptpn11, Mllt10, Pgls, Niban3, Peli1, Mapk8, Fmnl3, Tmem41a
